# ZNF292 (zinc finger protein 292)

Organism: Homo sapiens
Source: ChEA3 tissue library, all tissues
Content: genes co-expressed with the factor in samples of this tissue

Co-expressed genes (300):
RP11-747H12.5, DNAAF2, ATRX, TRPV1, TMEM212, LASP1NB, POLR3DP1, NRXN1, SORCS3, RP11-484L7.2, POLR1B, NEUROG3, PGM2L1, FSIP2, UNC79, WDR17, MIPOL1, ANKRD36, ANKRD12, EN2, ZDHHC15, MROH9, SCB-64M4.1, ACBD7, TCF4,
MARCKS, LEO1, CLN5, SOX11, FSD1L, ZNF37BP, RP11-576N17.3, RSPRY1, RPAP2, AKAP9, MAP1B, STMN1, KIF3A, MYT1L, ZNF708, WSB1, BAZ2B, ODF2L, FAM228B, MARCHF6, ZNF37A, ELAVL2, KALRN, MLLT11, ZNF782,
SWT1, FZD3, TTC3, NREP, RP11-22B10.3, GRIK2, ZNF91, NKTR, CCDC30, AGO3, ZNF724, TIAM2, TUBA1A, LCOR, MAN1A2, REV3L, CSRNP3, RP11-643G16.4, HTN1, ELAVL4, FNBP1L, SOX4, KLHL9, PGAP1, MAP2,
ZBTB26, MBD5, KPNA5, APLF, KMT2E, RP11-109N23.5, CTD-2014N11.1, RFX3, C1QTNF9, RP11-619A10.1, LHCGR, GPR137C, CHD7, ZNF570, ZNF382, ATF7IP, SENP7, TUT4, UBR1, ZC3H6, FOXG1, N4BP2L2, ZNF280D, KIDINS220, ADAMTSL3,
BLOC1S6, TBC1D8B, SANBR, AP002962.1, POU3F3, RSF1, FRK, CADM1, SLC9A4, RP11-124L9.1, IFT81, ZNF343, RUFY2, LINC02210, STXBP4, RP11-367O10.1, PAK3, RP11-551L14.4, ZNF644, REXO1L1P, OGA, ZNF462, TTLL7, CROCCP3, RUNX1T1,
ASB3, ZNF493, SCAPER, EFCAB7, ANKRD36C, NSD3, ZBTB20, ZNF529, ZNF124, TBC1D32, INTU, ANKS3, TMEM45A, JAKMIP2, AL023806.1, ASTN2, PHIP, AC069063.2, ANKS1B, KIF21A, FBXO11, CFAP210, C2orf81, FBXO48, LCORL,
ZNF559-ZNF177, AC073065.3, ARID4A, CCSER1, RIC3, BNC2, RP11-455G16.1, ZNF714, PCDHA4, HNRNPDL, KIAA0408, CRMP1, RP11-1110J8.1, FAXC, DYNAP, CHD9, ATP9B, KCNV1, TMC2, SLCO1A2, KRABD4, ZNF891, NUDCD2, RRN3P1, FAM231D,
MPPED2, ZBTB8B, SRGAP3, IL7, CALM2, FER, SUCLA2P3, NUDT10, ZNF527, TPSP2, C3orf70, ACVR2A, CCDC110, CCDC90B, ZNG1F, SRSF6, EYS, PAPOLG, ZNF713, PAIP2, TCF23, HSDL1, RP11-46A10.6, GNG2, ZNF791,
HDAC9, WDPCP, MTND4P30, SCN9A, ZNF626, TRDMT1, LRRC49, TSLIG3C, ANKRD36B, DCC, TRAPPC2, PXYLP1, ZNF675, DOCK7, XKR6, ZNF451, PTPRD, ZNF286B, MYT1, ZNF347, MINDY2, SFT2D2, USP30, ACTG1P9, EPB41L4A,
KMT5B, FGF13, CEP290, C2orf92, ZNF793, RP11-724O16.1, ZSCAN30, CFAP69, CSMD2, CLASP2, FAM117B, KCTD19, DCX, SUPT20H, SLC2A3P1, ZNF737, RP11-307A17.2, PCM1, PCCA, TIGD1, SKIDA1, DDHD1, MGAT4C, CCDC66, NHLRC2,
FDXACB1, CREB1, ZNF84, POU5F2, XKR4, RP11-1023L17.1, KNOP1P2, NBEA, MDM4, RP11-453N18.1, SLC35E3, TMEM182, SSBP2, GSTA4, MCF2L2, VIP, ZNF431, RUFY3, SNAPC3, ZFHX4, ZNF471, PTBP2, ZC2HC1A, KLHL28, CUX2,
ZNF506, MAB21L1, RIT1, ZEB2, ARL17B, SPATA6L, ZNF8, ZNF789, CCDC122, ZNF254, TNRC6B, CCDC169, ZNF397, INIP, ZNF519, ZNF26, DPYSL2, ST8SIA2, SYNE2, RGPD5, OR7E7P, AP4S1, KMT2C, ATP5F1AP3, ZNF667
